Organism: Homo sapiens
Source: Harmonizome dataset Reactome Pathways 2014
Set type: pathway

Genes (66):
- PSMD3 (proteasome 26S subunit, non-ATPase 3)
- PSMB9 (proteasome 20S subunit beta 9)
- CDC25B (cell division cycle 25B)
- PSMA1 (proteasome 20S subunit alpha 1)
- PSMC2 (proteasome 26S subunit, ATPase 2)
- PSMD11 (proteasome 26S subunit, non-ATPase 11)
- PSMC3 (proteasome 26S subunit, ATPase 3)
- CDC25A (cell division cycle 25A)
- PSMD8 (proteasome 26S subunit, non-ATPase 8)
- PSMB10 (proteasome 20S subunit beta 10)
- CCNE2 (cyclin E2)
- SKP2 (S-phase kinase associated protein 2)
- PSMA5 (proteasome 20S subunit alpha 5)
- FZR1 (fizzy and cell division cycle 20 related 1)
- PSMB2 (proteasome 20S subunit beta 2)
- PSMC4 (proteasome 26S subunit, ATPase 4)
- PSMD9 (proteasome 26S subunit, non-ATPase 9)
- PSMA7 (proteasome 20S subunit alpha 7)
- PSMD14 (proteasome 26S subunit, non-ATPase 14)
- CDK2 (cyclin dependent kinase 2)
- UBA52 (ubiquitin A-52 residue ribosomal protein fusion product 1)
- SKP1 (S-phase kinase associated protein 1)
- PSMD6 (proteasome 26S subunit, non-ATPase 6)
- PSMD12 (proteasome 26S subunit, non-ATPase 12)
- PSMB4 (proteasome 20S subunit beta 4)
- PSMD7 (proteasome 26S subunit, non-ATPase 7)
- PSMD1 (proteasome 26S subunit, non-ATPase 1)
- MNAT1 (MNAT1 component of CDK activating kinase)
- PSMA2 (proteasome 20S subunit alpha 2)
- PSMD4 (proteasome 26S subunit ubiquitin receptor, non-ATPase 4)
- CCNA1 (cyclin A1)
- CUL1 (cullin 1)
- UBC (ubiquitin C)
- PSMB5 (proteasome 20S subunit beta 5)
- PSMA3 (proteasome 20S subunit alpha 3)
- PSME1 (proteasome activator subunit 1)
- PSMD13 (proteasome 26S subunit, non-ATPase 13)
- PSMA6 (proteasome 20S subunit alpha 6)
- PSME3 (proteasome activator subunit 3)
- PSMB6 (proteasome 20S subunit beta 6)
- PSMD2 (proteasome 26S subunit ubiquitin receptor, non-ATPase 2)
- CKS1B (CDC28 protein kinase regulatory subunit 1B)
- PSMB3 (proteasome 20S subunit beta 3)
- PSMC1 (proteasome 26S subunit, ATPase 1)
- CCNH (cyclin H)
- PSMC5 (proteasome 26S subunit, ATPase 5)
- PSMB1 (proteasome 20S subunit beta 1)
- CCNE1 (cyclin E1)
- MAX (MYC associated transcriptional regulator X)
- CDKN1A (cyclin dependent kinase inhibitor 1A)
- RB1 (RB transcriptional corepressor 1)
- PSMD5 (proteasome 26S subunit, non-ATPase 5)
- CDKN1B (cyclin dependent kinase inhibitor 1B)
- UBB (ubiquitin B)
- PSME2 (proteasome activator subunit 2)
- CCNA2 (cyclin A2)
- PSMC6 (proteasome 26S subunit, ATPase 6)
- CDK7 (cyclin dependent kinase 7)
- RPS27A (ribosomal protein S27a)
- PSMB8 (proteasome 20S subunit beta 8)
- WEE1 (WEE1 G2 checkpoint kinase)
- PSMF1 (proteasome inhibitor subunit 1)
- PSMA4 (proteasome 20S subunit alpha 4)
- PSMD10 (proteasome 26S subunit, non-ATPase 10)
- MYC (MYC proto-oncogene, bHLH transcription factor)
- PSMB7 (proteasome 20S subunit beta 7)

Set: Cyclin A:Cdk2-associated events at S phase entry
Link: http://www.reactome.org/PathwayBrowser/#/R-HSA-69656
